Organism: Mus musculus
Source: singleCellBase
Tissue: Tendon

Markers, PMID 33293508 (2):
Hif1a, Vegfa

Markers, PMID 33293508 (4):
Pecam1, Tek, Cd34, Prom1

Cell type: Endothelial cells, Tendon
Subtypes: Endothelial progenitors
Papers: Mesenchymal VEGFA induces aberrant differentiation in heterotopic ossification
